ubiquitin-like ligase-substrate adaptor activity
Gallus gallus, Gene Ontology annotations

The binding activity of a molecule that brings together a ubiquitin-like ligase (including ubiquitin ligase and UFM1 ligase) and its substrate. Usually mediated by F-box BTB/POZ domain proteins.

Identifier: GO:1990756
Synonyms: protein binding, bridging involved in substrate recognition for ubiquitination; ubiquitin ligase substrate adaptor
Parent terms: is a enzyme-substrate adaptor activity
Aspect: molecular function
Evidence codes: IBA biological aspect of ancestor; IEA electronic annotation; ISS sequence or structural similarity

Genes annotated directly (5):
- DCAF12L2 (DDB1 and CUL4 associated factor 12 like 2): enables, ISS
- DCAF13 (DDB1 and CUL4 associated factor 13): enables, IEA; ISS
- FEM1B (fem-1 homolog B): enables, IBA; IEA; ISS
- PCMTD1 (protein-L-isoaspartate (D-aspartate) O-methyltransferase domain containing 1): enables, ISS
- KLHL15 (kelch like protein 15): enables, IBA; IEA; ISS

Genes annotated directly: enables, IBA; IEA (24):
- AMBRA1 (autophagy and beclin 1 regulator 1)
- ARRDC1 (arrestin domain containing 1)
- ARRDC4 (arrestin domain containing 4)
- ASB7 (ankyrin repeat and SOCS box containing 7)
- CDK5RAP3 (CDK5 regulatory subunit associated protein 3)
- CRBN (cereblon)
- DET1 (de-etiolated homolog 1 (Arabidopsis))
- FBXO11 (F-box protein 11)
- FBXO38 (F-box protein 38)
- FBXO42 (F-box protein 42)
- FBXO45 (F-box protein 45)
- FEM1A (fem-1 homolog A)
- FEM1C (fem-1 homolog C)
- KBTBD2 (kelch repeat and BTB domain containing 2)
- KLHL2 (kelch like family member 2)
- KLHL22 (kelch like family member 22)
- KLHL3 (kelch like family member 3)
- KLHL6 (kelch like family member 6)
- LZTR1 (leucine zipper like transcription regulator 1)
- RAB40B (RAB40B, member RAS oncogene family)
- SH3BGRL (SH3 domain binding glutamate rich protein like)
- SKP2 (S-phase kinase associated protein 2)
- SPSB1 (splA/ryanodine receptor domain and SOCS box containing 1)
- SPSB4 (splA/ryanodine receptor domain and SOCS box containing 4)

Genes annotated directly: enables, IBA (38):
- ASB1 (ankyrin repeat and SOCS box containing 1)
- FBXL15 (F-box and leucine rich repeat protein 15)
- FBXL16 (F-box and leucine rich repeat protein 16)
- FBXL18 (F-box and leucine rich repeat protein 18)
- FBXL20 (F-box and leucine rich repeat protein 20)
- FBXL21 (F-box and leucine rich repeat protein 21)
- FBXL22 (F-box and leucine-rich repeat protein 22)
- FBXL8 (F-box and leucine rich repeat protein 8)
- FBXO22 (F-box protein 22)
- FBXO48 (F-box protein 48)
- GAN (gigaxonin)
- IVNS1ABP (influenza virus NS1A binding protein)
- KBTBD12 (kelch repeat and BTB domain containing 12)
- KBTBD3 (kelch repeat and BTB domain containing 3)
- KBTBD8 (kelch repeat and BTB domain containing 8)
- KLHL1 (kelch like family member 1)
- KLHL10 (kelch like family member 10)
- KLHL11 (kelch like family member 11)
- KLHL17 (kelch like family member 17)
- KLHL18 (kelch like family member 18)
- KLHL20 (kelch like family member 20)
- KLHL21 (kelch like family member 21)
- KLHL23 (kelch like family member 23)
- KLHL24 (kelch like family member 24)
- KLHL26 (kelch like family member 26)
- KLHL29 (kelch like family member 29)
- KLHL30 (kelch like family member 30)
- KLHL36 (kelch like family member 36)
- KLHL38 (kelch like family member 38)
- KLHL40 (kelch like family member 40)
- KLHL5 (kelch like family member 5)
- KLHL7 (kelch like family member 7)
- KLHL9 (kelch like family member 9)
- LOC419074 (F-box/WD repeat-containing protein 7)
- LOC428319 (kelch-like protein 23-like)
- PEX11G (peroxisomal biogenesis factor 11 gamma)
- POLL (DNA polymerase lambda)
- TRAF7 (TNF receptor associated factor 7)

Genes annotated directly: enables, IEA (35):
SOCS2, TRIM55, ASB9, FZR1, PEF1, FBXW7, WDR77, KLHDC2, FBXO3, DCAF1, ASB11, A0A8V0ZH27, KLHDC3, FBXW8, SOCS7, FBXL2, SMAD6, KLHDC1, APPBP2, FBXO46, FBXO31, PAQR3, KCTD17, SEL1L, AXIN1,
KCTD10, FBXO7, KLHDC10, HERPUD1, LRRC58, UBR4, FBXO28, CCNF, PDCD6, ANKRD9
